Organism: Homo sapiens
Source: Harmonizome dataset HMDB Metabolites of Enzymes
Set type: metabolite
Association: protein-metabolite associations by manual literature curation
Measurement: association by literature curation

Genes (34):
- PNLIPRP2 (pancreatic lipase related protein 2 (gene/pseudogene))
- CD36 (CD36 molecule (CD36 blood group))
- LPL (lipoprotein lipase)
- PNLIPRP1 (pancreatic lipase related protein 1)
- SLC27A1 (solute carrier family 27 member 1)
- APOA4 (apolipoprotein A4)
- APOE (apolipoprotein E)
- MOGAT3 (monoacylglycerol O-acyltransferase 3)
- LIPF (lipase F, gastric type)
- LIPA (lipase A, lysosomal acid type)
- P4HB (prolyl 4-hydroxylase subunit beta)
- CPT2 (carnitine palmitoyltransferase 2)
- PLB1 (phospholipase B1)
- CPT1A (carnitine palmitoyltransferase 1A)
- PNPLA3 (patatin like domain 3, 1-acylglycerol-3-phosphate O-acyltransferase)
- MTTP (microsomal triglyceride transfer protein)
- APOB (apolipoprotein B)
- APOC3 (apolipoprotein C3)
- APOA1 (apolipoprotein A1)
- LIPE (lipase E, hormone sensitive type)
- PNLIP (pancreatic lipase)
- PNPLA4 (patatin like domain 4, phospholipase and triacylglycerol lipase)
- LIPC (lipase C, hepatic type)
- MGLL (monoglyceride lipase)
- CETP (cholesteryl ester transfer protein)
- CEL (carboxyl ester lipase)
- MOGAT1 (monoacylglycerol O-acyltransferase 1)
- MOGAT2 (monoacylglycerol O-acyltransferase 2)
- APOA5 (apolipoprotein A5)
- CPT1B (carnitine palmitoyltransferase 1B)
- DGAT2 (diacylglycerol O-acyltransferase 2)
- DGAT1 (diacylglycerol O-acyltransferase 1)
- CES1 (carboxylesterase 1)
- LIPG (lipase G, endothelial type)

Gene set: TG(22:5(7Z,10Z,13Z,16Z,19Z)/20:4(8Z,11Z,14Z,17Z)/22:5(7Z,10Z,13Z,16Z,19Z))
Link: http://www.hmdb.ca/metabolites/HMDB55879
